# Congenital Horner syndrome

Organism: Homo sapiens
Source: Human Phenotype Ontology gene annotations

A type of Horner syndrome with congenital onset.

Genes with this phenotype in their diseases (1):
- GNB2 (G protein subunit beta 2): neurodevelopmental disorder with hypotonia and dysmorphic facies (OMIM:619503, 1/12)

Identifier: HP:0006837
Parent terms: is a Horner syndrome
